Organism: Homo sapiens
Source: Harmonizome dataset HMDB Metabolites of Enzymes
Set type: metabolite
Association: protein-metabolite associations by manual literature curation
Measurement: association by literature curation

Genes (42):
ABHD4, ATP10A, ATP10B, ATP10D, ATP11A, ATP11B, ATP11C, ATP8A1, ATP8A2, ATP8B1, ATP8B2, ATP8B3, ATP8B4, ATP9A, CEPT1, NAPEPLD, PEBP1, PEBP4, PEMT, PISD, PLA2G10, PLA2G12B, PLA2G1B, PLA2G2D, PLA2G2E,
PLA2G2F, PLA2G3, PLA2G4A, PLA2G4B, PLA2G5, PLA2G6, PLD1, PLD2, PLD3, PLD4, PLSCR1, PLSCR2, PLSCR3, PLSCR4, PLSCR5, PLTP, SELENOI

Gene list: PE(20:5(5Z,8Z,11Z,14Z,17Z)/22:5(7Z,10Z,13Z,16Z,19Z))
Link: http://www.hmdb.ca/metabolites/HMDB09473
